dilated cardiomyopathy 2N
Homo sapiens, Rat Genome Database disease ontology annotations

A dilated cardiomyopathy characterized by variable age of onset and reduced penetrance. Caused by homozygous or compound heterozygous mutation in the NRAP gene on chromosome 10q25.

Identifier: DOID:9009440
Synonyms: CARDIOMYOPATHY, DILATED, 2N; NRAP-RELATED DISORDERS
Parent terms: is a dilated cardiomyopathy
Evidence codes: IAGP association of genotype and phenotype

Genes annotated directly (1):
- NRAP (nebulin related anchoring protein): IAGP from ClinVar; IAGP from OMIM
